decreased protein localization to nucleus during stationary phase
Schizosaccharomyces pombe, PomBase single-locus phenotype annotations

A cell phenotype in which the localization of a protein to the nucleus is decreased during stationary phase.

Identifier: FYPO:0008107
Parent terms: is a decreased protein localization to nucleus

Genes whose perturbation gives this phenotype (1):
- cdc2 (cyclin-dependent protein kinase Cdk1/Cdc2): cdc2-K33R (amino_acid_mutation, Not assayed or wild type, microscopy) PMID:37128864; cdc2-Y15E (amino_acid_mutation, Not assayed or wild type, microscopy) PMID:37128864
